Organism: Canis lupus familiaris
Source: Gene Ontology annotations
Aspect: molecular function
Further genes annotated only to more specific terms: 337
Evidence codes: IBA biological aspect of ancestor; IEA electronic annotation

Genes annotated directly (1):
- MACC1 (MET transcriptional regulator MACC1): enables, IBA; IEA

Genes annotated directly: enables, IEA (16):
- GATA4 (GATA binding protein 4)
- IRF3 (interferon regulatory factor 3)
- TBX6 (T-box transcription factor 6)
- MYOD1 (myogenic differentiation 1)
- HIF1A (hypoxia inducible factor 1 subunit alpha)
- HSF5 (heat shock transcription factor 5)
- MLXIPL (MLX interacting protein like)
- BNC1 (basonuclin zinc finger protein 1)
- ZNF341 (zinc finger protein 341)
- MYOG (myogenin)
- NR4A3 (nuclear receptor subfamily 4 group A member 3)
- MEN1 (menin 1)
- FOXC2 (forkhead box C2)
- E2F5 (E2F transcription factor 5)
- SPI1 (Spi-1 proto-oncogene)
- E2F1 (E2F transcription factor 1)

GO term: DNA-binding transcription activator activity
A DNA-binding transcription factor activity that activates or increases transcription of specific gene sets.
Identifier: GO:0001216
Parent terms: is a DNA-binding transcription factor activity
Child terms with annotated genes: DNA-binding transcription activator activity, RNA polymerase II-specific (349)
